GO term: midbrain-hindbrain boundary initiation
Species: Homo sapiens
Database: Gene Ontology annotations
Description: The regionalization process that gives rise to the midbrain-hindbrain boundary. The midbrain-hindbrain domain of the embryonic brain is comprised of the mesencephalic vesicle and the first rhombencephalic vesicle at early somitogenesis stages. An organizing center at the boundary patterns the midbrain and hindbrain primordia of the neural plate.
Identifier: GO:0021547
Synonyms: MHB biosynthesis; MHB formation; midbrain-hindbrain boundary biosynthesis; midbrain-hindbrain boundary formation
Parent terms: is a regionalization; is a formation of anatomical boundary; part of neural plate anterior/posterior regionalization; part of midbrain-hindbrain boundary development
Aspect: biological process
Evidence codes: IEA electronic annotation

Genes annotated directly (1):
- SSBP3 (single stranded DNA binding protein 3): involved in, IEA
